negative regulation of intrinsic apoptotic signaling pathway
Homo sapiens, Harmonizome dataset GO Biological Process Annotations

Any process that stops, prevents or reduces the frequency, rate or extent of intrinsic apoptotic signaling pathway. (Gene Ontology, GO_2001243)

Link: http://amigo.geneontology.org/amigo/term/GO:2001243
Set type: biological process
Association: gene-biological process associations from curated gene annotations
Measurement: association by literature curation

Genes (88):
ACKR3, AKT1, ARHGEF2, BAG5, BCL2, BCL2A1, BCL2L1, BCL2L10, BCL2L12, BCL2L2, BDKRB2, CCAR2, CD44, CD74, CDKN2D, CLU, CREB3, CREB3L1, CXCL12, DDX3X, ELL3, EPO, FIGNL1, G2E3, GCG,
GPX1, GRINA, HDAC2, HERPUD1, HIF1A, HSPB1, HTRA2, HYOU1, IKBKG, ING2, INS, IVNS1ABP, KDM1A, LRRK2, MAPK7, MAPK8IP1, MCL1, MIF, MMP9, MUC1, NDUFA13, NDUFS3, NFE2L2, NME5, NOC2L,
NOL3, NONO, OPA1, PARK7, PARL, PDX1, PGAP2, PINK1, PLAUR, PPIF, PRKN, RRM2B, RRN3, SELENOS, SFRP2, SIRT1, SNAI1, SNAI2, SOD2, SRC, ST20, SYVN1, TAF9, TAF9B, TMBIM6,
TMEM161A, TPT1, TRAP1, TRIAP1, TRIM32, URI1, USP47, VDAC2, VNN1, WFS1, XBP1, YBX3, ZNF385A
